Organism: Rattus norvegicus
Source: Gene Ontology annotations
Aspect: molecular function
Evidence codes: EXP inferred from experiment; IBA biological aspect of ancestor; IDA direct assay; IEA electronic annotation; ISO sequence orthology; ISS sequence or structural similarity

Genes annotated directly (8):
- Efcab9: enables, IBA; IEA; ISO
- Efhb (EF hand domain family, member B): enables, IBA; IEA; ISO
- Efhd1 (EF-hand domain family, member D1): enables, IBA; IEA; ISO
- Efhd2 (EF-hand domain family, member D2): enables, IEA; ISO
- Micu1: enables, ISS; IEA; ISO
- Micu2: enables, ISS; ISO
- Micu3: enables, IDA PMID:31862210; IEA; ISO
- Syt1 (synaptotagmin 1): enables, EXP (has input ChEBI:29108) PMID:24001110; IBA; IEA; ISO

Genes annotated directly: enables, IBA (14):
- Syt10 (synaptotagmin 10)
- Syt11 (synaptotagmin 11)
- Syt12 (synaptotagmin 12)
- Syt13 (synaptotagmin 13)
- Syt15 (synaptotagmin 15)
- Syt17 (synaptotagmin 17)
- Syt2 (synaptotagmin 2)
- Syt3 (synaptotagmin 3)
- Syt4 (synaptotagmin 4)
- Syt5 (synaptotagmin 5)
- Syt6 (synaptotagmin 6)
- Syt7 (synaptotagmin 7)
- Syt8 (synaptotagmin 8)
- Syt9 (synaptotagmin 9)

GO term: calcium ion sensor activity
Binding to and responding, e.g. by conformational change, to changes in the cellular level of calcium ions (Ca2+).
Identifier: GO:0061891
Parent terms: is a metal ion sensor activity
